Organism: Pseudomonas aeruginosa PAO1
Source: Gene Ontology annotations
Aspect: molecular function
Evidence codes: IEA electronic annotation

Genes annotated directly (2):
- blc (outer membrane lipoprotein Blc): enables, IEA
- PA1579 (hypothetical protein): enables, IEA

Further genes annotated to more specific terms (8):
gcdH, PA4460, PA1792, oprH, PA3988, PA5324, PA0122, PA4459

GO term: lipid binding
Binding to a lipid.
Identifier: GO:0008289
Parent terms: is a binding
Child terms with annotated genes: lipopolysaccharide binding (4); sphingolipid binding (1); glycolipid binding (2); fatty acid derivative binding (1)
